Organism: Caenorhabditis elegans
Source: Alliance of Genome Resources disease annotations
Evidence codes: IEA electronic annotation; IMP mutant phenotype

Associated genes (1):
- exc-5 (DH domain-containing protein): implicated, IMP (rh232) PMID:11751687; IMP (rh232) PMID:21889936 | implicated via orthology, IEA based on FGD1 (Hsa)

Disease: X-linked Aarskog syndrome
A syndromic X-linked intellectual disability affects a person's height, muscles, skeleton, genitals, and appearance of the face.
Identifier: DOID:6683
Synonyms: Greig's syndrome
Parent terms: is a syndromic X-linked intellectual disability; is a X-linked recessive disease; is a Aarskog syndrome
